ITGAE (Homo sapiens): relations recorded in MSigDB transcription factor motif sets

ITGAE has its expression controlled by FOXO4; SMAD3.